Organism: Bos taurus
Source: Gene Ontology annotations
Aspect: biological process
Evidence codes: IBA biological aspect of ancestor; IEA electronic annotation; ISS sequence or structural similarity

Genes annotated directly (2):
- IL10 (interleukin 10): involved in, IEA; ISS
- TIMP1 (TIMP metallopeptidase inhibitor 1): involved in, IEA; IBA

Genes annotated directly: involved in, IBA (4):
LOC112442231, TIMP3, TIMP4, TIMP2

GO term: negative regulation of membrane protein ectodomain proteolysis
Any process that stops, prevents, or reduces the frequency, rate or extent of membrane protein ectodomain proteolysis.
Identifier: GO:0051045
Synonyms: down regulation of membrane protein ectodomain proteolysis; down-regulation of membrane protein ectodomain proteolysis; downregulation of membrane protein ectodomain proteolysis
Parent terms: is a negative regulation of protein catabolic process; is a negative regulation of proteolysis; is a regulation of membrane protein ectodomain proteolysis
Regulates: negatively regulates membrane protein ectodomain proteolysis
